Organism: Homo sapiens
Source: HGNC gene groups

Members (5):
- RIPK3
- RIPK2
- RIPK1
- RIPK4
- ANKK1 (ankyrin repeat and kinase domain containing 1)

Gene group: Receptor interacting serine/threonine kinase family (RIPK)
References: PMID:32732131.
Identifier: HGNC group 3676
Parent terms: subgroup of TKL kinase families
